# protein modification by small protein conjugation

Organism: Gallus gallus
Source: Gene Ontology annotations
Aspect: biological process
Further genes annotated only to more specific terms: 333
Evidence codes: IBA biological aspect of ancestor; IEA electronic annotation

A protein modification process in which one or more groups of a small protein, such as ubiquitin or a ubiquitin-like protein, are covalently attached to a target protein.

Genes annotated directly (4):
- ATG7 (autophagy related 7): involved in, IBA
- ATG10 (autophagy related 10): involved in, IBA; IEA
- UBA3 (ubiquitin like modifier activating enzyme 3): involved in, IEA
- UBA6 (ubiquitin like modifier activating enzyme 6): involved in, IEA

Identifier: GO:0032446
Parent terms: is a protein modification by small protein conjugation or removal
Child terms with annotated genes: protein ubiquitination (304); protein sumoylation (20); ISG15-protein conjugation (2); protein urmylation (3); protein neddylation (6); protein ufmylation (6)
